Organism: Arabidopsis thaliana
Source: Gene Ontology annotations
Aspect: biological process
Evidence codes: IMP mutant phenotype

Genes annotated directly (1):
- RPF2: acts upstream of or within, IMP PMID:20190079

Further genes annotated to more specific terms (26):
AT1G12244 AT1G26530 AT1G30545 AT1G30550 AT1G45231 AT1G55140 AT2G31580 AT2G32320 AT2G46230 AT3G09100 AT3G13740 AT3G20650 AT3G52210 AT5G01290 AT5G28210 AT5G64710 EMB1687 EMB2762 POP1 PRORP1 PRORP2 PRORP3 PUM23 TOZ XRN2
XRN3

GO term: RNA 5'-end processing
Any process involved in forming the mature 5' end of an RNA molecule.
Identifier: GO:0000966
Synonyms: RNA 5' end processing
Parent terms: is a RNA processing
Child terms with annotated genes: mitochondrial RNA 5'-end processing (1); rRNA 5'-end processing (10); RNA capping (8); tRNA 5'-end processing (7)
